Organism: Canis lupus familiaris
Source: Gene Ontology annotations
Aspect: molecular function
Further genes annotated only to more specific terms: 827
Evidence codes: IBA biological aspect of ancestor; IEA electronic annotation

Genes annotated directly (2):
- MTERF1 (mitochondrial transcription termination factor 1): enables, IBA
- MTERF2 (mitochondrial transcription termination factor 2): enables, IBA

Genes annotated directly: enables, IEA (426):
FOS MESP1 GSC2 KLF13 MYOG GATA2 ZNF23 LOC484559 HOXD3 LEF1 EN2 BHLHE22 CREM LOC106558942 RFX7 LOC102152102 E2F3 ZBTB18 GATA4 LMNB1 CDX2 ZNF660 MIXL1 ISL1 TCF7L1
LOC484969 ONECUT2 ISX HOXD13 DLX4 SIX4 MYOD1 ZFP42 ETS2 HOXC10 ZNF674 CUX1 NFATC3 HOXB8 ZNF174 LOC102157134 ZSCAN1 ZNF580 ZNF454 NR3C2 CREB3 ZBTB7B TBX6 ELF2 LHX8
PAX7 CUX2 NR3C1 KLF2 HESX1 LOC100856603 SP9 ZBTB7A ELK4 NKX3-2 TEAD2 BARX2 HEY1 VENTX IRF3 NKX2-3 LMX1A ONECUT3 ZNF524 DLX1 NFKB2 LOC119870876 XPA BMAL1 DPRX
BCL11B ZFP41 BHLHE41 ZNF384 POU2F3 ZNF597 HOXB1 GBX2 ZBTB22 MEF2B HEY2 RARA TGIF2 NR4A2 NR2C1 MAFG SP3 ATF6 BATF NFATC1 ZNF385D ZKSCAN2 NFE2 HOXC13 SOHLH2
SOX14 FOXK1 POU6F1 ESRRA YY1 SNAI1 ZNF32 ZNF484 HLF BSX HOXB6 EOMES ZBTB43 HMX2 USF2 HIVEP1 JUN SKOR1 NFIC FOSL1 TCF21 SOX4 ABL1 TFCP2 MSX2
POU1F1 TBX2 PRDM4 SIX6 DLX6 ZNF396 A0A8I3P1W6 TGIF1 HOXC4 NR1D2 ZBTB32 EHF SCRT1 ZNF282 NKX3-1 GLIS3 XBP1 ETV2 NPAS2 GFI1B EMX2 IRF6 ZNF784 GATA6 ARNT
ZNF329 CTCF ZBTB14 BCL6B A0A8I3MUP8 FOXA3 E2F4 FOXJ2 ATOH1 ELF5 ZSCAN29 LHX4 OSR2 OVOL1 RAX FOXD2 MAFF OLIG2 DLX5 POU3F1 ETV1 KLF10 SPDEF EMX1 ZFP2
ZNF202 HOXC11 PHOX2A NFIB HOXA5 A0A8I3MJY7 FOXA2 FERD3L LOC119881538 EGR1 ALX1 DMRT1 FOXP3 ZNF7 FOXN2 CDX1 TBX15 SOX12 MSC MESP2 ALX3 ZNF771 JUND GLIS2 TBX19
PHOX2B BARHL1 TFE3 CREB3L1 NEUROG2 NOTO TFAP2E ZNF276 KLF15 PBX1 GCM1 POU3F2 VAX1 NR6A1 NR1D1 KLF12 CEBPE A0A8I3MGZ1 JUNB NR2F6 HES5 RARB MYCN AHR SNAI3
EN1 DMRT3 FOXB1 HAND2 KLF11 HOXB7 FOXC2 ZFP14 HOXC8 GATA1 DLX3 HOXB13 LOC482454 ZBED1 ELK1 ZIC5 TBX21 FIGLA KLF17 FEV MTF1 LOC119875988 ZNF274 GMEB1 KLF3
LMX1B NHLH1 LOC100684878 NKX6-3 ZSCAN31 HOXA7 RUNX1 MSGN1 HOXD9 CEBPB HSF5 ZNF460 NR1I3 FOXO4 ATF3 E2F7 NEUROG1 SOX8 LOC482938 PTF1A HOXB4 PAX3 ASCL2 ZNF281 LOC100685292
ATOH7 TFAP2B LHX1 TFAP4 NR2C2 GABPA GLI3 A0A8I3MVY1 HOXA4 BACH2 RUNX3 HOXB5 NRL TFAP2C RFX5 OSR1 NFATC2 TCF4 ALX4 SOX7 ZNF740 ELF3 ZBTB12 SOX10 NFATC4
HES7 FOXI1 ZBTB37 POU4F1 EGR3 DMRTA2 PAX9 HNF4A LOC106559648 RUNX2 NR2E1 OTX1 RARG HOXA13 HOXA1 GATA3 ERG DMRTA1 ZNF140 UBP1 TBX18 ZNF483 HOXD4 ZNF461 ETV3
SRF OTX2 ATF4 VSX1 GCM2 ZKSCAN1 ZBTB20 HIC1 HOXD1 LOC106559057 ZNF197 A0A8I3PVQ3 TBX20 FOXJ3 HOXA9 SMAD5 ZNF263 ASCL1 SP1 CEBPG PRRX2 SOX18 SKOR2 FOXE1 DRGX
POU4F3 ATF2 ESR1 ZNF81 KLF14 HSF4 ZNF624 BARHL2 HOXA2 TFEB MYBL2 BATF3 SOX11 GLIS1 MAFA PRDM1 HSF2 EVX1 LOC100686099 SCRT2 USF1 GSC SIX3 BCL6 CDX4
EVX2 BHLHE40 SOX3 HOXA10 DMBX1 HOXB2 TLX3 ZKSCAN8 TCF12 RFX2 PROX1 ZNF444 MEOX2 RXRB HOXA6 E2F1 HES6 LOC102152670 NKX2-8 PKNOX2 ZNF35 NEUROD2 LOC484933 DMRTC2 ZFP37
ESRRG ZNF704 GATA5 E2F8 HOXB9 HES2 TLX2 LHX5 MSX1 NR5A2 NKX6-2 CLOCK FOXA1 SIX2 NFAT5 ZIC1 GFI1 FOXO3 HOXD10 MYF6 SNAI2 ZFP1 IRX3 CREB3L4 TCFL5
MEF2D

Genes annotated directly: enables, IBA; IEA (15):
FOXG1 FOXR1 FOXR2 GSX1 GSX2 HOXC12 HOXD12 LBX1 LBX2 MNX1 SHOX SHOX2 SOX30 UNCX VSX2

GO term: sequence-specific double-stranded DNA binding
Binding to double-stranded DNA of a specific nucleotide composition, e.g. GC-rich DNA binding, or with a specific sequence motif or type of DNA, e.g. promotor binding or rDNA binding.
Identifier: GO:1990837
Synonyms: sequence-specific dsDNA binding
Parent terms: is a double-stranded DNA binding; is a sequence-specific DNA binding
Child terms with annotated genes: rDNA binding (8); transcription cis-regulatory region binding (1218); DNA replication origin binding (13); centromeric DNA binding (3)
